microRNA set: PCDHAC2
Species: Homo sapiens
Database: miEAA, miRTarBase mature

microRNAs (3):
hsa-miR-181a-5p, hsa-miR-221-3p, hsa-miR-544a
